mannosyltransferase activity
Macaca mulatta, Gene Ontology annotations

Catalysis of the transfer of a mannosyl group to an acceptor molecule, typically another carbohydrate or a lipid.

Identifier: GO:0000030
Parent terms: is a hexosyltransferase activity
Child terms with annotated genes: alpha-1,6-mannosyltransferase activity (3); alpha-1,2-mannosyltransferase activity (4); alpha-1,3-mannosyltransferase activity (2); dolichyl-phosphate-mannose-protein mannosyltransferase activity (7); GPI mannosyltransferase activity (4); dolichyl-phosphate beta-D-mannosyltransferase activity (1); tRNA-queuosine(34) beta-mannosyltransferase activity (1); beta-1,4-mannosyltransferase activity (1); alpha-1,4-mannosyltransferase activity (1); GlcNAc(2)-PP-Dol mannosyltransferase activity (5)
Aspect: molecular function
Evidence codes: IBA biological aspect of ancestor; IEA electronic annotation

Genes annotated directly (3):
- ALG1 (ALG1 chitobiosyldiphosphodolichol beta-mannosyltransferase): enables, IEA; IBA
- LOC699789 (putative C-mannosyltransferase DPY19L2): enables, IEA; IBA
- DPY19L3 (dpy-19 like C-mannosyltransferase 3): enables, IEA; IBA

Genes annotated directly: enables, IEA (5):
- PIGZ (phosphatidylinositol glycan anchor biosynthesis class Z)
- POMT2 (protein O-mannosyltransferase 2)
- ALG3 (ALG3 alpha-1,3- mannosyltransferase)
- POMT1 (protein O-mannosyltransferase 1)
- DPY19L1 (dpy-19 like C-mannosyltransferase 1)

Genes annotated directly: enables, IBA (6):
TMTC4 PIGM TMTC1 DPY19L4 TMTC3 TMTC2

Further genes annotated to more specific terms (9):
ALG11, ALG12, ALG2, ALG9, DPM1, PIGB, PIGV, QTMAN, TMEM260
